Organism: Homo sapiens
Source: miEAA, miRTarBase mature

microRNAs (1):
- hsa-miR-186-5p

microRNA set: ZFP90
